Organism: Gallus gallus
Source: Gene Ontology annotations
Aspect: biological process
Evidence codes: IBA biological aspect of ancestor; IEA electronic annotation

Genes annotated directly (4):
- ENPP7 (ectonucleotide pyrophosphatase/phosphodiesterase 7): involved in, IEA
- LOC121108934: involved in, IBA
- SMPD2: involved in, IBA
- SMPD3: involved in, IBA

Further genes annotated to more specific terms (11):
SGMS1, CERS1, SGMS2, SPTLC1, OSBP, SMPDL3B, KDSR, SMPD4, SMPD1, ASAH1, CERT1

GO term: sphingomyelin metabolic process
The chemical reactions and pathways involving sphingomyelin, N-acyl-4-sphingenyl-1-O-phosphorylcholine, any of a class of phospholipids in which the amino group of sphingosine is in amide linkage with one of several fatty acids, while the terminal hydroxyl group of sphingosine is esterified to phosphorylcholine.
Identifier: GO:0006684
Synonyms: sphingomyelin metabolism
Parent terms: is a phospholipid metabolic process; is a sphingolipid metabolic process
Child terms with annotated genes: sphingomyelin catabolic process (6); sphingomyelin biosynthetic process (7)
